cone-rod dystrophy 12
Homo sapiens, GenCC gene-disease validity submissions

Identifier: MONDO:0012983

Genes (1):
- PROM1 (prominin 1): strong (autosomal recessive, Labcorp Genetics (formerly Invitae)) PMID:18654668 PMID:19718270
